Set: Isoniazid
Species: Homo sapiens
Database: Harmonizome dataset CTD Gene-Chemical Interactions
Link: http://ctdbase.org/detail.go?type=chem&acc=D007538
Set type: chemical
Association: gene-chemical associations by manual literature curation
Measurement: association by literature curation

Genes (15):
- ALB (albumin)
- BAX (BCL2 associated X, apoptosis regulator)
- BCL2 (BCL2 apoptosis regulator)
- CASP3 (caspase 3)
- CEBPA (CCAAT enhancer binding protein alpha)
- CEBPB (CCAAT enhancer binding protein beta)
- CEBPD (CCAAT enhancer binding protein delta)
- CYP2C8 (cytochrome P450 family 2 subfamily C member 8)
- CYP2E1 (cytochrome P450 family 2 subfamily E member 1)
- CYP3A4 (cytochrome P450 family 3 subfamily A member 4)
- GSTT1 (glutathione S-transferase theta 1)
- HGF (hepatocyte growth factor)
- IL6 (interleukin 6)
- NAT2 (N-acetyltransferase 2)
- PPARG (peroxisome proliferator activated receptor gamma)
